# lytic vacuole organization

Organism: Arabidopsis thaliana
Source: Gene Ontology annotations
Aspect: biological process
Evidence codes: IBA biological aspect of ancestor; IMP mutant phenotype

A process that is carried out at the cellular level which results in the assembly, arrangement of constituent parts, or disassembly of a lytic vacuole.

Genes annotated directly (5):
- AT2G17990 (polyamine-modulated factor 1-binding protein): acts upstream of or within, IMP PMID:29378957 | involved in, IBA
- AT5G40450 (A-kinase anchor-like protein): acts upstream of or within, IMP PMID:25915922
- delta-ADR (delta-adaptin): acts upstream of or within, IMP PMID:21670741
- PAT2 (protein affected trafficking 2): acts upstream of or within, IMP PMID:20729380
- SGR4 (Vesicle transport v-SNARE family protein): acts upstream of or within positive effect, IMP PMID:17360696

Identifier: GO:0080171
Synonyms: lytic vacuole organisation
Parent terms: is a vacuole organization
